Organism: Gallus gallus
Source: Gene Ontology annotations
Aspect: molecular function
Evidence codes: IEA electronic annotation

Genes annotated directly (2):
- KYAT1 (kynurenine aminotransferase 1): enables, IEA
- KYAT3 (kynurenine aminotransferase 3): enables, IEA

GO term: cysteine-S-conjugate beta-lyase activity
Catalysis of the reaction: S-substituted L-cysteine + H2O = a thiol + NH4+ + pyruvate.
Identifier: GO:0047804
Synonyms: cysteine-S-conjugate b-lyase activity
Parent terms: is a carbon-sulfur lyase activity
